B4GALT5 (Homo sapiens): relations recorded in MSigDB transcription factor motif sets

B4GALT5 has its expression controlled by HMGA1; HSF1; NR3C1; PAX2; TCF3.